Dmxl1
Mus musculus, miEAA, NPInter mature

microRNAs (5):
- mmu-miR-125a-3p
- mmu-miR-218-2-3p
- mmu-miR-33-3p
- mmu-miR-466l-3p
- mmu-miR-694
